HYDRAZOBENZENE
Homo sapiens, Probes & Drugs

Targets (4):
- ALDH1A1 (aldehyde dehydrogenase 1 family member A1): biochemical pActivity 5.0
- CTSD (cathepsin D): biochemical pActivity 5.81
- LEF: biochemical pActivity 4.9
- PMII: biochemical pActivity 5.98
